GO term: hypoxanthine phosphoribosyltransferase activity
Species: Macaca mulatta
Database: Gene Ontology annotations
Description: Catalysis of the reaction: IMP + diphosphate = hypoxanthine + 5-phospho-alpha-D-ribose 1-diphosphate.
Identifier: GO:0004422
Parent terms: is a purine phosphoribosyltransferase activity
Aspect: molecular function
Evidence codes: IBA biological aspect of ancestor; IEA electronic annotation

Genes annotated directly (2):
- HPRT1 (hypoxanthine phosphoribosyltransferase 1): enables, IEA; IBA
- PRTFDC1 (phosphoribosyl transferase domain containing 1): enables, IEA
